Organism: Xenopus laevis
Source: Gene Ontology annotations
Aspect: molecular function
Evidence codes: IEA electronic annotation

Genes annotated directly (2):
- trmt10c.L (tRNA methyltransferase 10C, mitochondrial RNase P subunit L homeolog): enables, IEA
- trmt10c.S (tRNA methyltransferase 10C, mitochondrial RNase P subunit S homeolog): enables, IEA

GO term: tRNA (adenine(9)-N1)-methyltransferase activity
Catalysis of the reaction: adenosine(9) in tRNA + S-adenosyl-L-methionine = H+ + N(1)-methyladenosine(9) in tRNA + S-adenosyl-L-homocysteine.
Identifier: GO:0160106
Synonyms: tRNA (adenine(9)-N(1))-methyltransferase activity; tRNA m(1)A(9)-methyltransferase; tRNA(m(1)G(9)/m(1)A(9))-methyltransferase
Parent terms: is a tRNA (adenine) methyltransferase activity
